Organism: Escherichia coli K-12
Source: Gene Ontology annotations
Aspect: molecular function
Evidence codes: IBA biological aspect of ancestor; IDA direct assay; IEA electronic annotation

Genes annotated directly (2):
- alaA (glutamate--pyruvate aminotransferase AlaA): enables, IDA PMID:20729367; IEA; IBA
- alaC (glutamate--pyruvate aminotransferase AlaC): enables, IDA PMID:20729367; IEA

GO term: L-alanine:2-oxoglutarate transaminase activity
Catalysis of the reaction: L-alanine + 2-oxoglutarate = pyruvate + L-glutamate.
Identifier: GO:0004021
Synonyms: L-alanine:2-oxoglutarate aminotransferase activity
Parent terms: is a L-alanine:oxo-acid transaminase activity
